5HT4 type receptor mediated signaling pathway
Rattus norvegicus, PANTHER Pathway, Enrichment Map gene sets

Identifier: P04376
Note: members projected from human orthologs

Genes (16):
Gnb1, Gnb3, Gnb4, Gng10, Htr4, Gng7, Adcy7, Gnal, Adcy2, Gnb2, Gng12, Gngt2, Gnb5, Gng3, Gng8, Gng5
